# Alvocidib

Organism: Homo sapiens
Source: KEA3, KinomeScan library
Content: kinases bound by a drug in KINOMEscan assays

Kinases bound (4):
CDK4 CDK9 CDKL5 CILK1
